# floral organ formation

Organism: Arabidopsis thaliana
Source: Gene Ontology annotations
Aspect: biological process
Evidence codes: IMP mutant phenotype

The process that gives rise to floral organs. This process pertains to the initial formation of a structure from unspecified parts.

Genes annotated directly (1):
- AT4G37180 (Homeodomain-like superfamily protein): acts upstream of or within, IMP PMID:26903506

Further genes annotated to more specific terms (24):
- AFO (Plant-specific transcription factor YABBY family protein)
- AP2 (Integrase-type DNA-binding superfamily protein)
- AP3 (K-box region and MADS-box transcription factor family protein)
- ATX1
- BRI1 (Leucine-rich receptor-like protein kinase family protein)
- CPD (Cytochrome P450 superfamily protein)
- CSN5A (COP9 signalosome 5A)
- CYP71 (cyclophilin71)
- EMS1 (Leucine-rich repeat transmembrane protein kinase)
- HEC1 (basic helix-loop-helix (bHLH) DNA-binding superfamily protein)
- HEC2 (basic helix-loop-helix (bHLH) DNA-binding superfamily protein)
- HEC3 (basic helix-loop-helix (bHLH) DNA-binding superfamily protein)
- HEN1 (double-stranded RNA binding protein-related / DsRBD protein-like protein)
- HEN2 (RNA helicase, ATP-dependent, SK12/DOB1 protein)
- HEN4 (RNA-binding KH domain-containing protein)
- JAG (C2H2 and C2HC zinc fingers superfamily protein)
- KNAT2 (homeobox knotted-like protein)
- NUB (C2H2 and C2HC zinc fingers superfamily protein)
- PAPS1 (poly(A) polymerase 1)
- PI (K-box region and MADS-box transcription factor family protein)
- ROXY1 (Thioredoxin superfamily protein)
- RPN10 (regulatory particle non-ATPase 10)
- SEP3 (K-box region and MADS-box transcription factor family protein)
- SUP (C2H2 and C2HC zinc fingers superfamily protein)

Identifier: GO:0048449
Parent terms: is a developmental process involved in reproduction; is a plant organ formation; part of floral organ morphogenesis
Child terms with annotated genes: specification of floral organ identity (14); petal formation (2); sepal formation (1); stamen formation (4); carpel formation (4)
